Organism: Homo sapiens
Source: Enrichr library Enrichr Submissions TF-Gene Coocurrence
Set type: genes that most often occur with a transcription factor in gene lists submitted by users
Resource: http://amp.pharm.mssm.edu/Enrichr

Genes (299):
ABCA1, ABCC5, ABLIM1, ABR, ABTB1, ADD3, AFF1, AFF4, AHNAK, AKAP12, AKAP13, AKT3, ALDOC, ANK1, ANK3, ANKRD12, APP, ARHGEF12, ARHGEF3, ARID5B, ARRB1, ARRDC3, ASH1L, ATF3, ATOSA,
ATP2B4, ATP6V0A1, ATP8A1, ATXN1, AURKB, BAZ2A, BAZ2B, BCL2, BCL2L11, BCL6, BHLHE40, BNIP3L, BRWD1, BTG1, BTG2, CALCOCO1, CAT, CBX7, CCND1, CCND2, CCNG2, CD55, CDK19, CDKN1A, CDKN1B,
CEBPD, CELF2, CELSR1, CFLAR, CHD2, CHD6, CHD7, CHD9, CHEK2, CIRBP, CITED2, CLU, COLEC11, COQ8A, CREBBP, CREBL2, CREBRF, CRIM1, CRY2, CTDSP2, CTSF, CYLD, CYTH1, DBP, DDIT4,
DDOST, DDR2, DDX17, DHRS3, DHX8, DLC1, DMTF1, DNPEP, DOCK9, DPYSL2, DST, DUSP1, DUSP6, EEIG1, EGR1, EIF4A2, EPAS1, EPRS1, FADS1, FANCA, FASN, FBXL20, FBXO32, FEM1C, FGFR1,
FKBP5, FLNB, FNBP1, FOS, FOSL2, FOXO1, FOXO3, FOXP1, FRY, FYN, GABARAPL1, GADD45A, GLUL, GPI, GSN, HBP1, HDAC5, HECA, HHAT, HIVEP2, HOOK1, HOOK2, ID3, IGF1R, IL6ST,
INSR, IRF1, IRS2, ITM2C, ITPR1, ITPR2, JADE2, JAK1, JARID2, JMJD1C, JUN, JUNB, JUP, KAT2B, KAT6B, KDM3A, KDM6B, KDM7A, KIF1B, KLF13, KLF2, KLF4, KLF6, KLF7, KLF9,
KLHL24, KMT2A, KMT2C, LDLR, LIFR, LPIN1, LPP, LRIG1, LRP1, LUC7L3, MALAT1, MAP3K1, MAPK8IP3, MBNL1, MCL1, MECP2, MED13L, MKNK2, MLF2, MLLT6, MRTFA, MTMR3, MTSS1, MTUS1, MXD4,
MXI1, MYCBP2, MYLIP, NBR1, NCOA1, NCOA3, NCOR2, NDRG1, NEAT1, NEDD4L, NFAT5, NFIA, NFIB, NFIC, NFIX, NFKBIA, NLRP6, NPPC, NR1D1, NR1D2, NR3C1, NR4A1, NRIP1, OGA, OGT,
PBXIP1, PCMTD1, PCMTD2, PDCD4, PDPK1, PER1, PHF21A, PIGU, PIK3IP1, PIK3R1, PIM1, PINK1, PKN1, PLPP3, PNISR, PNRC1, POLR1B, POLR1G, PRG2, PRKCA, PRKCSH, PRNP, PSAP, PTCH1, PTP4A3,
PXDN, RABGAP1L, RBL2, RBM5, RERE, RETREG1, RGS2, RHOB, RORA, RTN4, RUNX1, SAT1, SERPINB8, SESN1, SGK1, SGK3, SH3PXD2A, SIK1, SLC2A1, SLC6A6, SMAD3, SMAD7, SMARCA2, SMIM29, SNRK,
SOCS3, SORBS1, SORL1, SOX4, SPTBN1, SQSTM1, SRCAP, SSBP2, SSH2, STAT1, STAT2, STAT3, STXBP1, SYNE1, TCF4, TCF7L2, TCP11L2, TEF, TGFBR2, TGFBR3, THBS1, THRA, TIMP2, TINAGL1, TLE4,
TNRC6B, TNS1, TRAF3, TSC22D1, TSC22D3, TXNIP, ULK1, UTRN, VAMP2, VEGFA, VLDLR, WNK1, WSB1, YPEL2, YPEL3, ZBTB16, ZBTB20, ZBTB4, ZC3H6, ZFHX3, ZFP36, ZFP36L1, ZFP36L2, ZMYND8

Set: EZH1
